# Swyer Syndrome

Organism: Homo sapiens
Source: Enrichr library DisGeNET
Set type: genes associated with a disease
Resource: https://www.disgenet.org

Genes (10):
- CBX2 (chromobox 2)
- DHH (desert hedgehog signaling molecule)
- DMRT1 (doublesex and mab-3 related transcription factor 1)
- MAP3K1 (mitogen-activated protein kinase kinase kinase 1)
- NR0B1 (nuclear receptor subfamily 0 group B member 1)
- NR5A1 (nuclear receptor subfamily 5 group A member 1)
- SOX9 (SRY-box transcription factor 9)
- SRY (sex determining region Y)
- WT1 (WT1 transcription factor)
- ZFY (zinc finger protein Y-linked)
